# protein methylation

Organism: Candida tropicalis MYA-3404
Source: Gene Ontology annotations
Aspect: biological process
Evidence codes: IEA electronic annotation

The addition of a methyl group to a protein amino acid. A methyl group is derived from methane by the removal of a hydrogen atom.

Genes annotated directly (2):
- CTRG_00379 (S-adenosylmethionine-dependent methyltransferase): acts upstream of or within, IEA
- HMT1 (protein-arginine omega-N methyltransferase): acts upstream of or within, IEA

Further genes annotated to more specific terms (2):
- CTRG_02976 (protein-S-isoprenylcysteine carboxyl O-methyltransferase)
- CTRG_02977 (uncharacterized protein)

Identifier: GO:0006479
Synonyms: protein amino acid methylation
Parent terms: is a protein alkylation; is a macromolecule methylation
Child terms with annotated genes: C-terminal protein methylation (2)
